# CHOP-ATF4 complex

Organism: Rattus norvegicus
Source: Gene Ontology annotations
Aspect: cellular component
Evidence codes: IBA biological aspect of ancestor; IEA electronic annotation; ISO sequence orthology

A heterodimeric transcription factor complex that is composed of CHOP (C/EBP homology protein, GADD153) and ATF4 (activating transcription factor 4, also known as cAMP response element binding protein-2/CREB-2) subunits.

Genes annotated directly (2):
- Atf4 (activating transcription factor 4): part of, IEA; ISO
- Ddit3 (DNA-damage inducible transcript 3): part of, IBA; ISO

Identifier: GO:1990617
Synonyms: ATF4-CHOP heterodimer; CHOP-ATF4 heterodimer; CHOP-CREB-2 complex; CHOP/ATF4 complex; GADD153-ATF4 complex
Parent terms: is a RNA polymerase II transcription regulator complex
